Phenotype: Progressive forgetfulness
Species: Homo sapiens
Database: Human Phenotype Ontology gene annotations
Identifier: HP:0007017
Parent terms: is a Memory impairment

Genes with this phenotype in their diseases (2):
- PRNP (prion protein (Kanno blood group)): Inherited Creutzfeldt-Jakob disease (ORPHA:282166, frequent)
- TREX1 (three prime repair exonuclease 1): retinal vasculopathy with cerebral leukoencephalopathy and systemic manifestations (OMIM:192315)
